FOXA1 (forkhead box A1)
Homo sapiens, ChEA3, Enrichr query co-occurrence library

Content: the 300 genes that most often appear with the factor in gene lists submitted for enrichment analysis

Co-occurring genes (298):
GATA3, FOS, FZR1, EGR1, KRT19, NCOA3, AURKB, BHLHE40, KRT18, KRT8, FOXA2, MYC, KLF4, MYB, CCND1, JUN, ELF3, EPCAM, SOX9, ERBB3, CDKN1A, TBX3, DSP, ESR1, LRIG1,
DLEC1, HOOK2, CCN2, SPDEF, CHEK2, CLDN3, HOOK1, ID2, FOXC1, TINAGL1, NR2F2, PHLDA1, TMPRSS2, KRT7, DDR2, PXDN, MLF2, PTP4A3, AGR2, PPARG, IGFBP3, SOX4, MLPH, THBS1, FOXQ1,
SGK1, DUSP6, ATF3, XBP1P1, MECOM, IRX3, TFAP2A, GDF15, NR4A2, KLF5, ID1, GATD3, BCL6, SOX2, ESRP1, CLDN7, EGFR, IGFBP5, GATA2, CEBPA, RUNX1, COL1A1, CYP1B1, GPRC5A, MAL2,
DUSP12, POLR2D, CXCL10, CXXC1, NFIB, DDIT4, CELSR1, PCDHB16, DUSP4, TFAP2C, FN1, TXNIP, CAMK2N1, ID3, AKR1B1, EHF, ANXA3, RHOB, IRS1, CSTB, GATA6, FXYD3, CLDN4, VSIG2, PRSS8,
CA2, DKK1, CXCR4, SERPINE2, CEBPB, LGALS3, CCND2, FST, PRDM1, ZFP36L1, SPINT2, ANXA1, IGFBP2, HSPB1, CADPS2, IER3, ATP1B1, EDN1, MYO5C, CITED2, DSC3, CCN1, EFNB2, WFDC2, ALDH1A3,
GRHL2, TSPAN1, TACSTD2, KLF6, SOCS2, CEBPD, PTPRF, FASN, EPAS1, LAMC2, BAMBI, ALDH1A1, GJB2, BMP2, LIFR, PITX1, REXO2, SIX1, OSER1, PBX1, SERPINB8, MAFB, ZFHX3, EFNA1, CNTN1,
IRS2, BTG2, CAV1, GRB7, ID4, NDRG1, EFEMP1, MEIS1, SEMA3C, ADM, TGFBI, SELENOP, RGS2, LCN2, FGFR2, KITLG, RBM47, INHBB, PRNP, ETS1, PTGS2, CLU, KIT, RHPN2, NHERF1,
CGN, NFIA, ITM2C, DHRS3, BMP4, PRR15L, FGFR3, FOSL2, JUNB, MUC1, PRSS23, TSPAN8, ERRFI1, JUND, STARD10, SELENBP1, ADAMTS1, SLC44A4, AHNAK, EPHA2, PITX2, TFF3, TOB1, COBL, ALCAM,
SDC1, EMP1, RASEF, MRTFA, NR2F1, RAB25, NRP1, IGFBP4, IRF1, LAMB3, TGM2, AHR, MET, TSPAN13, SDC4, PMEPA1, ETS2, SLC27A2, HOXA5, CA12, EFNA2, MSX2, PERP, RND3, SCNN1A,
CTDSP2, FHL2, CPA4, GADD45G, ARID4A, PLPPR3, MKI67, ONECUT2, PAX9, EGLN3, MAF, TCF7L2, CDC50B, RRM2, SLC12A2, FMO4, CD9, STC2, CD24, MGST1, LEF1, COL1A2, GJA1, STAT1, ABCB1,
MEIS2, BTG1, H1-2, CDH11, BCL3, TMC4, COL4A1, LRATD2, NPNT, HPGD, SERPINE1, FLNB, PDGFRA, TBX2, ATP8B1, FANCA, VIM, GSN, COL3A1, TAGLN, PROX1, KLF9, IRF6, TTC39A, LGALSL,
CD55, KCNK1, SPINT1, NFKBIA, GADD45B, RET, JUP, DUSP5, DNPEP, ZBTB16, FGFR1, CDK1, NR4A1, TWIST1, SNAI2, S100A6, SGK3, HHAT, BCAS1, BMP7, ANO1, IGF1, LAD1
